protein/peptide accumulation: absent
Saccharomyces cerevisiae S288C, Saccharomyces Genome Database phenotype annotations

Abundance of a specified peptide/protein; production to a certain level.

Genes whose perturbation gives this phenotype (21):
- TIM12 (Tim12p): repressible, classical genetics PMID:9495346; conditional, classical genetics, elevated temperature (37°C) PMID:9430585
- AKR1 (palmitoyltransferase AKR1): null, classical genetics, loss of fluorescence in the null mutant, suggesting that Cpp1p degraded; indicative of a link betwee PMID:38159851
- SCH9 (serine/threonine protein kinase SCH9): null, classical genetics, nitrogen starvation, lack of expression of Uip4p in the null mutant during nitrogen starvation PMID:41757620
- TIM10 (protein transporter TIM10): repressible, classical genetics PMID:9495346; conditional, classical genetics, elevated temperature (37°C) PMID:9430585
- MIC10 (Mic10p): null, classical genetics, Aim37p is not detectable PMID:21944719
- MSS51 (Mss51p): null, classical genetics PMID:10803883
- SEC7 (Arf family guanine nucleotide exchange factor SEC7): repressible, classical genetics, YPD | synchronized by elutriation, complete block in the gradual accumulation of Cln3p that normally occurs in elutriated G1 phase cell PMID:34713806
- PET122 (Pet122p): null, classical genetics PMID:2830240
- PET54 (Pet54p): null, classical genetics PMID:3030734
- VIP1 (inositol polyphosphate kinase VIP1): null, classical genetics, Pho84p expression is abolished in the null mutant in both standard and low phosphate media PMID:42567923
- SDH1 (succinate dehydrogenase flavoprotein subunit SDH1): null, classical genetics PMID:19628817
- IMP1 (endopeptidase catalytic subunit IMP1): null, classical genetics, cleaved form of Mcp3p, generated by cleavage N-terminal to D70, is absent, and the mature form is no PMID:27226123
- SUM1 (Sum1p): unspecified, homozygous diploid, sporulation medium, meiotic induction of Ndt80p abolished PMID:20385771; unspecified, homozygous diploid, sporulation medium, meiotic induction of Smk1p abolished PMID:20385771
- IMP2 (endopeptidase catalytic subunit): null, classical genetics, cleaved form of Mcp3p, generated by cleavage N-terminal to D70, is absent, and the mature form is no PMID:27226123
- PET494 (Pet494p): null, classical genetics PMID:6330366
- PET111 (Pet111p): null, classical genetics PMID:3034718
- MIC60 (Mic60p): null, classical genetics, Aim13p is not detectable PMID:21944719
- RAD59 (Rad59p): null, classical genetics PMID:23170228
- HEM4 (uroporphyrinogen-III synthase HEM4): conditional, classical genetics, permissive temperature (30°C) PMID:5943431
- IME1 (transcription factor IME1): null, homozygous diploid, sporulation | meiosis, Pho92p is undetectable in the null mutant during meiosis in the null mutant, suggesting that Ime1p i PMID:35934316
- RTC6 (mitochondrial 54S ribosomal protein bL36m RTC6): reduction of function, classical genetics PMID:38493895
